Pathway: Ethanol metabolism resulting in production of ROS by CYP2E1
Species: Rattus norvegicus
Database: Wikipathways, Enrichment Map gene sets
Identifier: WP4268

Genes (6):
Mafg, Prkcb, Cyp2e1, Map2k1, Nfe2l2, Mapk8
